# autosomal recessive limb-girdle muscular dystrophy type 2N

Organism: Rattus norvegicus
Source: Rat Genome Database disease ontology annotations
Evidence codes: ISO sequence orthology

An autosomal recessive limb-girdle muscular dystrophy that has material basis in homozygous or compound heterozygous mutation in the POMT2 gene on chromosome 14q24.3.

Genes annotated directly (1):
- Pomt2 (protein-O-mannosyltransferase 2): ISO from OMIM; ISO from ClinVar PMID:15894594

Identifier: DOID:0110298
Synonyms: LGMD2N; LGMDR14; limb-girdle muscular dystrophy, autosomal recessive 14; limb-girdle muscular dystrophy-dystroglycanopathy, POMT2-related; limb-girdle muscular dystrophy-dystroglycanopathy, type C2; limb-girdle muscular dystrophy, type 2N
Parent terms: is a autosomal recessive limb-girdle muscular dystrophy
